histone H4K20me2 reader activity
Homo sapiens, Gene Ontology annotations

A histone reader that recognizes a histone H4 dimethylated at lysine 20.

Identifier: GO:0140005
Parent terms: is a histone H4 reader activity
Aspect: molecular function
Evidence codes: IBA biological aspect of ancestor; IDA direct assay; IEA electronic annotation; IMP mutant phenotype; IPI physical interaction

Genes annotated directly (6):
- KDM4A (lysine demethylase 4A): enables, IDA PMID:22373579
- MBTD1 (mbt domain containing 1): enables, IMP PMID:19841675; IDA PMID:27153538; IDA PMID:32209463; IEA
- TTLL12 (tubulin tyrosine ligase like 12): enables, IDA PMID:23251473
- L3MBTL1 (L3MBTL histone methyl-lysine binding protein 1): enables, IPI with H1-4 PMID:17540172; IPI with CBX3 PMID:17540172; IPI with UniProtKB:P62805 PMID:18408754; IDA PMID:22120668
- TP53BP1 (tumor protein p53 binding protein 1): enables, IDA PMID:22373579; IDA PMID:23760478; IDA PMID:27153538; IDA PMID:28241136; 2 more
- L3MBTL2 (L3MBTL histone methyl-lysine binding protein 2): enables, IDA PMID:19233876; IEA
